Organism: Rattus norvegicus
Source: Reactome, Enrichment Map gene sets
Note: members projected from human orthologs

Genes (6):
Rxfp3, Rxfp2, Rxfp1, Insl3, Rln3, Rln1

Pathway: Relaxin receptors
Identifier: R-RNO-444821.1
